# granulocyte-macrophage colony-stimulating factor signaling pathway

Organism: Mus musculus
Source: Gene Ontology annotations
Aspect: biological process
Evidence codes: IBA biological aspect of ancestor; IEA electronic annotation; ISO sequence orthology

The series of molecular signals initiated by the binding of the cytokine granulocyte macrophage colony-stimulating factor (GM-CSF) to its receptor on the surface of a target cell, and ending with the regulation of a downstream cellular process, e.g. transcription. GM-CSF binds to a heterodimer receptor (CSF2R) consisting of an alpha ligand-binding subunit, and a common beta subunit that is shared with other cytokine receptors.

Genes annotated directly (5):
- Csf2 (colony stimulating factor 2 (granulocyte-macrophage)): involved in, IEA; ISO
- Csf2ra (colony stimulating factor 2 receptor, alpha, low-affinity (granulocyte-macrophage)): involved in, ISO
- Csf2rb (colony stimulating factor 2 receptor, beta, low-affinity (granulocyte-macrophage)): involved in, IBA; ISO
- Csf2rb2 (colony stimulating factor 2 receptor, beta 2, low-affinity (granulocyte-macrophage)): involved in, IBA; ISO
- Jak2 (Janus kinase 2): involved in, IEA; ISO

Identifier: GO:0038157
Synonyms: CSF2 signaling pathway; GM-CSF receptor signaling pathway; GM-CSF signaling pathway; granulocyte-macrophage colony-stimulating factor receptor signaling pathway
Parent terms: is a cytokine-mediated signaling pathway
